Disease: infantile-onset myofibrillar myopathy-2B
Species: Rattus norvegicus
Database: Rat Genome Database disease ontology annotations
Description: A myofibrillar myopathy that has material basis in homozygous mutation in the CRYAB gene on chromosome 11q23.
Identifier: DOID:0080309
Synonyms: alpha-b crystalin-related fatal infantile hypertonic myofibrillar myopathy; fatal infantile hypertonic myofibrillar myopathy; MFM2B; MFM, fatal infantile hypertonic, alpha-b crystallin-related
Parent terms: is a autosomal recessive disease; is a myofibrillar myopathy
Evidence codes: ISO sequence orthology

Genes annotated directly (1):
- Cryab (crystallin, alpha B): ISO from OMIM; ISO from ClinVar PMID:20301672
